discoidal high-density lipoprotein particle
Canis lupus familiaris, Gene Ontology annotations

A newly formed high-density lipoprotein particle; consists of a phospholipid bilayer surrounded by two or more APOA1 molecules. The discoidal HDL particle is formed when lipid-free or lipid-poor APOA1 acquires phospholipids and unesterified cholesterol from either cell membranes or triglyceride-rich lipoproteins (undergoing lipolysis by lipoprotein lipase).

Identifier: GO:0034365
Synonyms: discoidal HDL; nascent HDL; nascent high-density lipoprotein particle
Parent terms: is a high-density lipoprotein particle
Aspect: cellular component
Evidence codes: IEA electronic annotation

Genes annotated directly (1):
- APOM (apolipoprotein M): part of, IEA
